# halogenated hydrocarbon metabolic process (GO:0042197)

Organism: Homo sapiens
Source: miEAA, GO Annotations indirect mature

microRNAs (4):
hsa-miR-132-3p, hsa-miR-335-5p, hsa-miR-488-3p, hsa-miR-488-5p
